Organism: Homo sapiens
Source: Probes & Drugs

Targets (16):
- ALDH1A1 (aldehyde dehydrogenase 1 family member A1): biochemical pActivity 4.75
- APEX1 (apurinic/apyrimidinic endodeoxyribonuclease 1): biochemical pActivity 4.9
- BLM (BLM RecQ like helicase): biochemical pActivity 4.75
- FFP: biochemical pActivity 4.95
- HPGD (15-hydroxyprostaglandin dehydrogenase): biochemical pActivity 4.8
- KDM4E (lysine demethylase 4E): biochemical pActivity 4.4
- KMT2A (lysine methyltransferase 2A): biochemical pActivity 4.55
- L3MBTL1 (L3MBTL histone methyl-lysine binding protein 1): biochemical pActivity 4.9
- MAPT (microtubule associated protein tau): biochemical pActivity 4.5
- MEN1 (menin 1): biochemical pActivity 4.55
- PKM (pyruvate kinase M1/2): biochemical pActivity 5.15
- POLB (DNA polymerase beta): biochemical pActivity 5.15
- RECQL (RecQ like helicase): biochemical pActivity 4.6
- RORC (RAR related orphan receptor C): biochemical pActivity 4.45
- TDP1 (tyrosyl-DNA phosphodiesterase 1): biochemical pActivity 4.4
- TGR: biochemical pActivity 4.5

Compound: PD233325
